GO term: glycogen binding
Species: Canis lupus familiaris
Database: Gene Ontology annotations
Description: Binding to glycogen.
Identifier: GO:2001069
Parent terms: is a polysaccharide binding
Aspect: molecular function
Evidence codes: IBA biological aspect of ancestor; IEA electronic annotation; ISS sequence or structural similarity

Genes annotated directly (2):
- STBD1 (starch binding domain 1): enables, IEA
- EPM2A (EPM2A glucan phosphatase, laforin): enables, ISS

Genes annotated directly: enables, IBA; IEA (7):
A0A8I3P812, PPP1R3A, PPP1R3B, PPP1R3C, PPP1R3D, PPP1R3E, PPP1R3F
